Organism: Sus scrofa
Source: Gene Ontology annotations
Aspect: cellular component
Evidence codes: IEA electronic annotation

Genes annotated directly (2):
- IL1R2: part of, IEA
- IL1RAP: part of, IEA

GO term: interleukin-1 receptor complex
A protein complex that binds interleukin-1; comprises an alpha and a beta subunit.
Identifier: GO:0045323
Synonyms: IL-1 receptor complex
Parent terms: is a plasma membrane signaling receptor complex
